GO term: PeBoW complex
Species: Candida albicans SC5314
Database: Gene Ontology annotations
Description: A protein complex that is involved in coordinating ribosome biogenesis with cell cycle progression. In human, it is composed of Pes1, Bop1, and WDR12; in Saccharomyces the proteins are known as Nop7p, Erb1 and Ytm1 respectively.
Identifier: GO:0070545
Parent terms: is a nuclear protein-containing complex; part of nucleolus; part of 90S preribosome
Aspect: cellular component
Evidence codes: IBA biological aspect of ancestor

Genes annotated directly (3):
- YTM1 (Ytm1p): part of, IBA
- ERB1 (Erb1p): part of, IBA
- PES1 (mRNA-binding ribosome synthesis protein): part of, IBA
